Organism: Homo sapiens
Source: miEAA, miRTarBase mature

microRNAs (2):
- hsa-miR-192-5p
- hsa-miR-215-5p

microRNA set: ZNF114
